# otopalatodigital syndrome type 1

Organism: Homo sapiens
Source: Alliance of Genome Resources disease annotations
Evidence codes: IAGP association of genotype and phenotype

An otopalatodigital syndrome spectrum disorder characterized by cleft palate, mild skeletal anomalies including digital anomalies, and conductive deafness caused by ossicular anomalies that has material basis in heterozygous or hemizygous mutation in exon 3, 4, or 5 of the FLNA gene on chromosome Xq28.

Associated genes (1):
- FLNA (filamin A): implicated, IAGP PMID:12612583; IAGP

Identifier: DOID:0111783
Synonyms: OPD1; OPD I SYNDROME; OPD syndrome 1; Opd Syndrome, Type 1; oto-palato-digital syndrome, type 1; oto-palato-digital syndrome, type I
Parent terms: is a X-linked dominant disease; is a otopalatodigital syndrome spectrum disorder
